Transcription factor: ZNF275 (zinc finger protein 275)
Species: Homo sapiens
Database: ChEA3 tissue library, lung
Content: genes co-expressed with the factor in samples of this tissue

Co-expressed genes (300):
RP11-248J23.5, DDB2, ZMYND8, MTND4P6, SPIN2A, RP11-82H13.2, MSI2, RPL21P104, EIF2S2P5, KLHL20, HRH1, PROX2, HSPD1P7, SMARCE1P2, CEP170P1, CCDC163, SERBP1P5, FRG1KP, RP11-507E23.1, CHRNB4, CDC42EP2, GAPDHP47, GPR75-ASB3, SLC22A9, LHCGR,
FRMD8, MEX3B, MYO3B, RPL12P2, DDX41, DNAJC19P9, ATMIN, RP11-69M1.4, RP13-585F24.1, PRSS27, RP11-26H16.1, TVP23A, ZNF660, HSPD1P1, KATNAL1, MSS51, KRTAP5-4, SIGLEC15, CPSF3, RP11-753C18.8, EXD1, HSPD1P2, GNL2, RP11-346I3.2, RP11-176H8.3,
INKA2, RP11-488C13.1, RP3-522P13.1, NACA4P, MRPL49P1, GGT7, TATDN3, MBOAT2, H2AZP3, RBM20, GCNA, CDK19, ZNF252P, RTP1, LCTL, RPL21P119, PABIR3, CASP16P, RPL21P131, RP11-6J24.3, RP13-104F24.3, ELOCP33, RAB5A, RP11-480I12.9, HDAC6,
LRRC37A17P, HCAR1, IAPP, ACTMAP, YPEL1, SEC31B, RPS23P6, KDM2B, RP11-77H9.1, RP11-234A1.1, JRK, HMGB1P39, KARS1P3, RP4-583P15.15, AC092933.4, CBX4, VPS33B, ZNF215, CHCHD5, RP11-819M15.2, LRRC49, ADRA1A, NCKAP5, AIPL1, GPRASP3,
RP11-310N16.1, TRIM63, RABL2B, ZNF148, TARS3, KCNJ11, TOMM7, DDX51, RP11-483G21.3, ZNF611, CH507-9B2.9, TERF1P5, MYO18A, KRTAP9-6, GRIK1, ZGRF1, CTXND1, CACNB3, RHOBTB3, ZNF763, CMAS, Z97634.3, ART3, TMEM80, HTR7P1,
SUCLG1, CSNK1E, DERA, RPS13P2, BCORP1, ZNF90, TADA2B, POLR2I, ATP1B3, RP11-118F2.2, EBPL, COX7C, RP4-635E18.9, ANKUB1, THY1, RP11-96C23.11, TMEM168, RPL15P3, FAM197Y7, CAMK2N1, RP11-64B16.2, RP11-290O12.1, ZNF347, RPL29P25, ASB11,
RPL26P37, PCDHB9, TMEM130, PANO1, PAXIP1, RP11-288G3.3, YBX1P3, GTF2IRD1P1, PXDN, CXXC5, GAL3ST1, HNRNPA1P67, SARDH, ATP5F1AP2, SAC3D1, CIRSR, CCDC62, FRMPD1, CCNI2, ZRANB3, RBMX2P3, PTP4A2, BHMT, AC016582.2, CAPNS1,
MAP7D3, FKBP14, OAZ2, PRELID2, CEP76, KCTD18, AGAP12P, MINDY2, TNPO3, PAICSP1, CYP3A4, WFDC8, BDNF, DNAJC24, FAM197Y3, FMO1, THNSL1, GMEB1, ANKRD16, RAB29, MAP3K13, RP11-162A23.5, ACTA1, RAB6C, OLAH,
INTS10, ADIPOQ, MTF1, VDAC1P4, DISP2, ZNF554, AC073551.1, AACS, OSGEP, ZNF724, INAVA, PIGL, TNFRSF13B, AP000347.4, RORB, LRRC47, ZSCAN25, ACTL11P, AKT2, PLXNA3, GRM6, RANBP3, MOCS1, ZNF641, RP11-32B5.1,
CTD-2063L20.1, ZNF764, UEVLD, SMARCAL1, P3H4, VKORC1L1, FTLP3, ARID3B, BST1, SLC35G5, ZNF283, NKX6-2, PACSIN3, CTC-454I21.3, PRAF2, RP11-481K16.2, ZNF431, PGA3, SLC13A1, ATAD5, PCSK7, RP11-796G6.1, IMP4, RAB7B, RUFY3,
AC019109.1, PNLIPP1, XKR5, SHROOM2, LL0XNC01-16G2.1, CAPRIN2, SPATA31A7, E2F3P2, ZNF177, MTND4LP30, CD200, RP11-208P4.1, RPL23AP2, MYL9, TMEM44, COLEC10, EXOC3L2, ZFAND3, AC005752.10, SPRYD7, MEA1, MESD, CHRNE, CRYGS, ADK,
FOXH1, NDUFB4P11, CCDC136, LRRC8E, LY6G5B, OGG1, KCTD2, HSPD1P6, RPAIN, KLHL27, YWHAQP5, SGIP1, TMTC4, RIT1, HSFY2, ELOVL2, SIGLEC14, LCA5L, CDK5RAP1, RP11-461G12.2, IQCE, ACTG1P23, RP5-864K19.6, ZNF90P1, NACC2
